Organism: Homo sapiens
Source: ChEA3 tissue library, lymphatic
Content: genes co-expressed with the factor in samples of this tissue

Co-expressed genes (300):
FIBCD1 CCN1 PAMR1 DPT HMGCLL1 PCOLCE2 MT1B EMP1 HTRA3 CCL8 MGP HIPK4 ITPKC THRSP TIMP2 AL513122.2 PALM FBLN2 PPP1R1A PPP2CB MYOC CFD NUMBL NACAD HRCT1
FSTL3 PDLIM4 PI16 RND3 SCARA5 NFIX EFEMP2 HSPB8 SLC25A1P1 RFPL4B BCL2L2 PLAC9 IGFBP6 FCER1A PLP1 TPSAB1 HPSE2 VIT MT1HL1 CTD-2521M24.10 PHF13 TIMP4 MAP3K6 GADD45B RADIL
RAB13 ROBO3 HBEGF CDC42EP2 MYC RP11-106M3.5 GSTM5 PLEKHA4 OR2S1P NFU1P1 GNAT1 MEDAG RIPPLY2 MT1A THBD COL6A2 THBS4 S100A3 CRTAP SHOX2 ZYX CCL2 TUBAL3 LMX1A DCN
TNFRSF10D PRX MT1M HEPN1 HTR7 C1QTNF1 SFRP1 TNNT3 NOLC1 CXCL14 AC013461.1 PDLIM7 PROCR FOXC2 HMGN1P18 C11orf91 RP11-314A15.3 NFIL3 OLFML3 SYNPO MRAS CRLF1 RAB34 ERF ADAMTS1
HOXC8 ARHGEF15 FGFR1 HR GLT8D2 NBL1 MMP23A GSN MARVELD1 MFAP5 ALDH1A2 PEA15 PLIN1 GADD45A PALMD FBLN1 ECM2 LIMA1 INPP1 PDLIM1 SOX7 MT1E FOSL1 FSTL1 SBDS
SYNDIG1 HOXC6 ALKAL2 GALNT13 NFATC4 KANK2 CCN3 B3GNT5 DLC1 PDZRN3 SNAI1 TRIP10 VEGFB APCDD1L TNXB EN1 SERTAD1 CPXM2 TPSB2 IL6 FERMT2 WNT2 KITLG RCAN1 CSDC2
SRPX FABP9 ATP1A2 MT2A MARK2P6 CASKIN2 PDGFRL PMP22 POGLUT3 CYB5D1 RNF122 NTN1 SRF CCDC80 KCNK7 CYGB RRAS PRRX2 KRT27 SOCS3 C2CD4B DDR2 GGTA1P TBX15 DZIP1
EBF2 PI15 BOC CILP PODN SOD3 MYLKP1 S100A13 DOK5 IGFBP5 PARVA TPPP3 ZCCHC24 SLC66A1LP LHFPL6 MLLT1 ABL1 OMD ANKRD13B GDF10 LMNA ZBTB47 NCS1 PHLDB1 OGN
FBLIM1 HMCN2 ARRDC4 CHRDL1 RAB5C SCARA3 SGCE CSF3 ADAMTSL1 RP11-341G5.2 ACTN1 YBX3 ACKR3 CTIF DTNA ANGPTL2 TCEAL9 LTBP4 FBLN7 TCF7L1 PKD2 CIMAP1D MXRA8 RP11-834C11.12 TNS2
XG ARMC10P1 TMEM59L LGI3 PLA2G4A SORBS3 SNX18P27 SYDE1 CD34 CDKN1A KLF4 RP11-241I20.4 PCGF2 PLAAT5 ADAM33 SLC1A7 NEXN CLEC3B AOC3 SPARCL1 TMEM132C RP5-1052I5.2 PLCD3 SCN4B SNAI2
DEPP1 PLXNB3 CYBRD1 SGCB CERCAM RP11-220H4.2 AC139712.2 ITGA7 TGFB3 KRTAP1-5 WLS DNALI1 LOX AQP7P3 DOC2B RP5-903E17.2 TCEAL3 MYH11 NLGN2 MT1JP NANOGP9 ATN1 TEAD1 PXDC1 GASK1A
FLNC ANXA5 CUEDC1 TRIB1 LRRN4CL ADM PYGB CRYAB ADAMTS3 COL4A6 DMRT3 IL36R MSRB3 RP11-530I17.2 ITIH5 NR4A1 RCN3 ARHGAP23 COL6A1 CHMP4B TRIP6 EGR1 ABCA8 KLF9 CAVIN1

Transcription factor: PITX3 (paired like homeodomain 3)
